Organism: Homo sapiens
Source: miEAA, miRTarBase mature

microRNAs (1):
hsa-miR-186-5p

microRNA set: NUDT13
